Guide to Pharmacology Chemical Ligands of Receptors
Organism: Homo sapiens
Source: Harmonizome
Chemical ligand-receptor interactions curated by experts

LSS (compound 3 [PMID: 9003518])
SCN4A (β-scorpion toxin TiTXγ)
ADRA2C, RORB (all-trans-4-oxo-retinoic acid; A retinoid that consists of all-trans-retinoic acid bearing an oxo substituent at position 4 on the cyclohexenyl ring. (Chemical Entities of Biological Interest Ontology, CHEBI_80656))
OPRL1 ([Nphe1]N/OFQ-(1-13)-NH2)
HMGCR ((3R 5R 6E)-7-[4 5-bis(4-fluorophenyl)-2-(propan-2-yl)-1H-imidazol-1-yl]-3 5-dihydroxyhept-6-enoic acid)
HMGCR ((4R)-6-[(E)-2-[4-(4-fluorophenyl)-2 6-bis(propan-2-yl)pyrimidin-5-yl]ethenyl]-4-hydroxyoxan-2-one)
GPR119 (5-(4-cyano-3-methylphenyl)-2-(4-(3-isopropyl-1 2 4-oxadiazol-5-yl)piperidin-1-yl)nicotinitrile)
P2RY2 (UTPγS)
PTH1R, PTH2R (TIP39-(7-39) (human/bovine))
PTH1R ([Tyr36]-PTHrP-(1-36) amide (human))
KCNMA1, KCNT1, KCNT2, KCNU1 (iberiotoxin)
GNRHR (T-98475)
FDFT1 ((1-phosphonato-4-{4-[4-(trifluoromethyl)phenyl]phenyl}butyl)phosphonate)
HMGCR ((3R)-3-hydroxy-5-oxo-7-phenylheptanoic acid)
UTS2R (4-Cl-cinnamoyl-c[DCys-4Pal-DTrp-Orn-Val-Cys]-His-amide)
FPR2 (V3 peptide)
TACR2 ([βAla8]neurokinin A-(4-10))
FDFT1 (3-(4-phenylphenyl)-1-azabicyclo[2.2.2]octane)
LPAR5 (alkyl glycerol phosphate 18:1)
CTSD (2-bromo-N-[(2S 3S)-4-[2-(2 4-dichlorophenyl)ethyl-[3-(1 3-dioxoisoindol-2-yl)propanoyl]amino]-3-hydroxy-1-[3-(phenoxy)phenyl]butan-2-yl]-4 5-dimethoxybenzamide)
CARM1 (BMS pyrazole inhibitor 7f)
MLNR ([D-Bpa5 Ile13]motilin (human))
OXTR (L-367 938)
CHRNA1, CHRNA10, CHRNA7, CHRNA9 (α-bungarotoxin)
CHRNA6 ([125I]α-conotoxin MII)
GNRHR ([His5 D-Tyr6]GnRH)
PTAFR (7α-N3-ginkgolide B)
BRS3, GRPR, NMBR ([D-Phe6 β-Ala11 Phe13 Nle14]bombesin-(6-14))
HCAR3 (D-phenylalanine; The D-enantiomer of phenylalanine. (Chemical Entities of Biological Interest Ontology, CHEBI_16998))
HMGCR ((3R 5S 6E)-7-[2 3-bis(4-fluorophenyl)-5-(propan-2-yl)-1H-pyrrol-1-yl]-3 5-dihydroxyhept-6-enoic acid)
